# positive regulation of urothelial cell proliferation

Organism: Mus musculus
Source: Gene Ontology annotations
Aspect: biological process
Evidence codes: IEA electronic annotation; ISO sequence orthology

Any process that activates or increases the rate or extent of urothelial cell proliferation.

Genes annotated directly (1):
- Fgf10 (fibroblast growth factor 10): acts upstream of or within, ISO | involved in, IEA; ISO

Identifier: GO:0050677
Synonyms: up regulation of urothelial cell proliferation; up-regulation of urothelial cell proliferation; upregulation of urothelial cell proliferation
Parent terms: is a regulation of urothelial cell proliferation; is a positive regulation of epithelial cell proliferation
Regulates: positively regulates urothelial cell proliferation
